carbon-nitrogen ligase activity, with glutamine as amido-N-donor
Candidozyma auris, Gene Ontology annotations

Catalysis of the transfer of the amide nitrogen of glutamine to a substrate. Usually composed of two subunits or domains, one that first hydrolyzes glutamine, and then transfers the resulting ammonia to the second subunit (or domain), where it acts as a source of nitrogen.

Identifier: GO:0016884
Parent terms: is a ligase activity, forming carbon-nitrogen bonds
Child terms with annotated genes: GMP synthase (glutamine-hydrolyzing) activity (2); NAD+ synthase (glutamine-hydrolyzing) activity (1); asparagine synthase (glutamine-hydrolyzing) activity (3); phosphoribosylformylglycinamidine synthase activity (1)
Aspect: molecular function
Evidence codes: IEA electronic annotation

Genes annotated directly: enables, IEA (9):
B9J08_000858, B9J08_005082, CJI97_001311, CJI97_002001, CJI97_004360, CJI97_004562, CJI97_004570, CJI97_005146, CJI97_005167

Further genes annotated to more specific terms (7):
- CJI97_005609
- CJI97_004007
- B9J08_002078
- CJI97_001973
- B9J08_004016
- CJI97_003938
- CJI97_002160
